Organism: Xenopus tropicalis
Source: Gene Ontology annotations
Aspect: biological process
Evidence codes: ISS sequence or structural similarity

Genes annotated directly (1):
- entpd7 (ectonucleoside triphosphate diphosphohydrolase 7): acts upstream of or within, ISS

Further genes annotated to more specific terms (9):
- cda (cytidine deaminase)
- upp1 (uridine phosphorylase 1)
- upp2 (uridine phosphorylase 2)
- ada (adenosine deaminase)
- dera (deoxyribose-phosphate aldolase (putative))
- mapda (N6-Methyl-AMP deaminase)
- ada2 (adenosine deaminase 2)
- ada.2 (adenosine deaminase, gene 2)
- pnp (purine nucleoside phosphorylase)

GO term: nucleobase-containing small molecule catabolic process
The chemical reactions and pathways resulting in the breakdown of a nucleobase-containing small molecule: a nucleobase, a nucleoside, or a nucleotide.
Identifier: GO:0034656
Synonyms: nucleobase, nucleoside and nucleotide breakdown; nucleobase, nucleoside and nucleotide catabolism; nucleobase, nucleoside and nucleotide degradation
Parent terms: is a nucleobase-containing compound catabolic process; is a small molecule catabolic process; is a nucleobase-containing small molecule metabolic process
Child terms with annotated genes: nucleoside catabolic process (9)
